Regulator: Usf1 (upstream transcription factor 1)
Species: Mus musculus
Database: RegNetwork

Targets (744):
Fam184b, Scyl1, Pfn1, B3gnt9, Kif26b, Stk16, Cdkl3, mmu-miR-19b-2-5p, Atp10a, Anxa6, Mrpl40, Nsmce2, Larp1, Mir1956, Cdk5, Bmp6, Sdc1, Pa2g4, Hnrnpab, Mir5135, Gapdh, Pias4, Septin3, Hes1, Bcas3,
mmu-miR-106a-3p, Trappc9, Ypel5, Mir142, mmu-miR-874-5p, Intu, Slc16a1, mmu-miR-344d-3-5p, Kdm3a, Cd164, Nnt, Bnip3l, Sfxn2, Dym, Tmem237, mmu-miR-3074-5p, Abcb6, Ogdhl, Socs5, Plbd2, Pcid2, Gm5424, Spag8, Ankrd63, Mirlet7i,
Prdm16, mmu-miR-139-3p, 2310069G16Rik, Dlgap4, mmu-miR-5107-3p, Rmnd1, mmu-miR-338-5p, Grk6, mmu-miR-140-5p, mmu-miR-19b-3p, Pax5, Ankrd28, Ppat, Laptm4b, Slc1a5, Klf6, Hnrnpf, Rsu1, Ezr, Vwa2, Nr2f1os, Trim37, Rasal3, Wfikkn2, mmu-miR-677-5p,
Snx8, Mrpl43, Arsg, Mt1, Cacna1f, C4b, Psmb10, Pola2, Ccdc85c, Cryaa, Hnrnpr, Ulk2, Adnp2, Bloc1s1, Ces2c, Cnnm2, Prkaca, Hapstr1, mmu-miR-3058-3p, Abca1, Slc39a8, mmu-miR-196b-3p, Grm5, Zfp36l2, Glyr1,
Acp6, Garin5a, mmu-miR-3074-2-3p, Xab2, Atad3aos, Adcy3, Pigp, Tuba8, Pla2g4a, mmu-miR-92a-3p, Gata3un, Got1, Tet2, Ptp4a3, Jag2, Plekhg3, Dusp1, Vps16, Slc19a2, Prelid1, Mymk, Eif3k, Agtrap, Klf9, Bcl11b,
Or13j1, Zfp207, Myoc, Slc49a4, Sirt1, Amn, B3gat1, Slc2a5, Mir106a, mmu-miR-574-5p, mmu-miR-143-5p, B3galt2, Supt16, Polr2a, Fchsd2, Ube2b, Mfhas1, H2-DMa, Dctpp1, Kansl1l, 9530059O14Rik, Lman2l, Tlnrd1, mmu-miR-92a-2-5p, Ubl4a,
Sh3kbp1, Crybg3, Acy1, Uba6, Tlx3, mmu-miR-155-5p, Pgap4, Sumf1, Tex12, Fjx1, Espn, Med31, Gm5512, Hoxc13, Trim25, Fastk, Top3a, Col1a1, Laptm4a, Nsd1, Rbbp6, Vps26a, Cbarp, Eif4g1, mmu-miR-1306-5p,
Plpp4, Cpt1a, mmu-miR-145a-3p, mmu-miR-452-3p, mmu-miR-129-2-3p, Ndufaf4, Fbl, Slc39a14, Kansl1, Npm1, Nwd2, mmu-miR-449c-3p, Fcrlb, Snord57, Nadk, Aff2, Sbk1, Nat8l, Pcdhga12, Ralyl, Bacc1, Prr18, Mxd4, Lyl1, Cbx5,
Arl3, Ciita, Cited1, Efl1, Clcn5, S100a6, Pdx1, Nop56, Htr1b, Nrip3, Mir669n, 4930581F22Rik, Cpxm1, mmu-miR-20b-3p, Slc4a2, Barhl2, Nbeal1, Trp53, Arg2, Lztfl1, Ddx55, Spag7, Hnrnpa0, mmu-miR-106a-5p, A930007I19Rik,
Dnajc8, Nfe2l2, Mpp3, Or52p1, Mon1a, Atp2a2, Lnpk, mmu-miR-5617-3p, Kctd13, 4931440J10Rik, mmu-miR-3097-3p, Nhlrc1, Cacng6, Dvl2, Dusp9, Akt1s1, Yipf2, Trmt2a, Mafa, Mid1ip1, mmu-miR-196b-5p, Hoxb3, Rpia, Zbtb46, Atg3,
Pank3, Cfh, mmu-miR-183-5p, Zmym4, Cluh, Usp9x, Vps11, Chrna7, Pdk2, Tulp4, Ggn, Msn, Plaur, Mir19b-2, Prkg1, Dlx2, Rnf227, Pdxdc1, Shc2, 1110059E24Rik, Vapa, Crisp2, Gnat1, Lcat, Otud3,
Ciart, Ccdc47, Msi2, Zbtb24, Sec24a, Eif3j1, 4921504A21Rik, Hgf, Scaf1, Btf3l4, Mir320, Calr, Kat2b, Plin5, Arl6ip4, Syt5, Mir707, Irx1, Rdh5, Hdac3, Sox11, Rpl14, mmu-miR-20b-5p, Sgtb, Ptpdc1,
Sprtn, Comtd1, 4933417D19Rik, Nucleolin, Sash3, Mir6397, mmu-miR-574-3p, Pfdn6, Pcdhga11, Gns, mmu-miR-363-3p, Mfsd11, Zcchc7, Hyal2, mmu-miR-677-3p, Srm, Lyar, 2310043L19Rik, Mthfd1l, Rassf1, mmu-miR-449c-5p, Urod, Myocd, Notch3, Cebpa,
mmu-miR-449a-3p, 5930403L14Rik, mmu-miR-3083-3p, Mthfr, Tbkbp1, Atf7ip, Msx1, Nkx6-3, Slc25a46, Tmed10, Rbm3os, Srrm4, Dnase2a, Fzd4, Ilf3, Togaram1, Vac14, Slc33a1, Gpc2, Dlg1, Ncaph, Mrpl27, Gm6644, Rusc1, BC030500,
Carmn, Kmt2a, Ppfibp1, Rhno1, Wbscr25, mmu-miR-3058-5p, Selenot, Rpp25, Cpeb1, Mblac2, Ppfibp2, mmu-miR-449a-5p, Ptges2, Spp1, Rnasek, E130317F20Rik, Mapkapk3, Gabbr1, Akr1b1, Aldh6a1, Crlf1, Pklr, Slc36a1, Pprc1, Fam3c,
Arhgap45, 2010320M18Rik, Atoh8, Tfr2, mmu-let-7i-3p, Rasl11b, Khdrbs1, Arhgef10, mmu-miR-183-3p, Ipo13, Osbpl8, Mir1931, Mir5128, Rabep1, Mir5107, Evc, 2210408F21Rik, Aqp5, Ovol1, mmu-miR-96-3p, mmu-miR-150-3p, Apol7d, 3110082J24Rik, Ptprs, Vps33a,
Acp5, Tnfrsf8, Hoxb8, Stmn4, Letm2, AI854703, Clcn2, Bcl11a, Haghl, Mcm8, Ep300, Dennd6a, Mir762, mmu-miR-224-5p, Dusp7, Lrig3, D730005E14Rik, Hoxb4, Adam10, Slc9a2, G6pc3, Rbm18, Slc25a39, Hmgcl, Chrm1,
Dffb, Prdx4, Stk36, Eif3j2, Six2, Dohh, Eef1e1, Dleu7, Hdac9, Prkg2, mmu-miR-452-5p, Rhebl1, Castor1, Tmem28, Hoxb5, Fes, D16Ertd472e, Lap3, Gm15545, Cacna1c, Lrpprc, Nptn, Enox1, mmu-miR-421-3p, Uba1,
Ampd3, Ube2z, Ak4, mmu-miR-142-5p, Faap24, Tspan4, Trim16, Exoc8, Mir3083, Rcor2, Pcp2, Wnt10a, Rxrb, H2bc26, Dennd2d, mmu-miR-1306-3p, Gtf2h1, Rorc, 5930430L01Rik, Ptch1, Slc25a44, Pcdhga4, Tysnd1, 1700065J11Rik, mmu-miR-3097-5p,
Golim4, mmu-let-7i-5p, Gfer, Ltbp4, Trpm7, Klf4, Aars1, mmu-miR-129-5p, 2310022A10Rik, Kcnh4, Steep1, Nr2c2, Bmp4, Rpl10l, Dcaf17, Kdm4c, Kcnd1, Rnf128, Nme2, Cpne6, Ankrd12, Mex3c, Krt86, Tef, Adgrl2,
mmu-miR-18b-5p, Rarg, Cuta, Eef2, Rspo2, Hspbap1, Fcgr3, mmu-miR-224-3p, Tom1, Npr1, Hes6, Mllt1, Ctbp2, Atp2b1, Gm14169, Wars1, Ipo4, Atxn3, Ctsf, Set, Utp20, Syt14, Zfyve26, Epo, Saxo2,
Esrp2, Vstm2l, Mir1306, Morc2a, mmu-miR-421-5p, Nr5a1, mmu-miR-150-5p, Pkn1, mmu-miR-1930-5p, Lypd1, Dazl, Fstl4, Orai2, Synrg, Igsf9, Nkain1, 9330133O14Rik, Foxd3, mmu-miR-470-5p, Ceacam2, Ren1, Serpine2, Phf20, Fasn, Spryd4,
Ap1s2, Rab21, Hoxd9, Fgf6, Wdr81, Per1, mmu-miR-139-5p, Aatf, Utp18, Snord37, Arfgef2, Myl12a, 2510039O18Rik, Rai14, Ercc8, Stt3b, Arl8a, Slc12a6, E2f3, mmu-miR-3083-5p, A930024E05Rik, Fscn2, Jpt2, Rnf146, Gm11762,
Nradd, Or6k2, Polr1g, mmu-miR-145a-5p, Itga4, Slc38a2, Ass1, mmu-miR-140-3p, Syncrip, Rnls, mmu-miR-96-5p, Scn2b, Lonrf3, Ampd2, mmu-miR-320-5p, Large2, Bcl7c, Pcdhga10, Aqp6, mmu-miR-18b-3p, Dgkh, Lin54, Mat2a, Pbrm1, Slc61a1,
Asphd1, Mxi1, mmu-miR-1930-3p, Aimp2, Vps18, Coa7, Txndc5, mmu-miR-5107-5p, Rapgef3, Tmem68, Tom1l2, Hmgn1, Gpm6b, C2cd4a, Tsc22d4, Prr7, Pak1ip1, Kcnt1, Snai1, Zcchc13, Mir363, Wnt7b, Prmt1, Runx2, Ramp2,
Tmem171, mmu-miR-155-3p, Fermt1, Slc25a51, Pou3f1, Slc72a1, Sirt2, Rufy1, Kis2, Elavl4, Lzts2, mmu-miR-374b-3p, Pi4ka, Ccnyl1, 4930511A02Rik, Hoxa5, Ddx3x, Diablo, Cfap57, Rab11fip2, Bhlha15, Thrsp, Mir20b, Kcna7, Mvb12b,
Ip6k1, Cmtm8, Oprd1, Pbxip1, Exosc3, Camk2d, Egln2, Ltap1, mmu-miR-344d-3p, Mir713, Litaf, Slc38a9, Tnni3, Cc2d1b, mmu-miR-142-3p, Irf9, Gclc, Mir18b, Zfx, Snord82, Ube2k, Inf2, Ctrcos, Mir92-2, Mrps2,
mmu-miR-338-3p, Mir3473e, Speg, Pced1a, Slc66a2, Tbc1d5, mmu-miR-449b, Lin28a, Lonp2, Slc25a32, Cmtm7, 1110065P20Rik, Naa50, Il34, Megf8, Slc16a13, Bend3, Lrp3, Rpl3l, Rrp8, Sir2l1, Chtf8, Snord66, Pip5k1c, Megf11,
Ptgs2, Picalm, Cpeb4, mmu-miR-874-3p, Mis12, Pip4k2c, Spcs1, Dennd4b, Stmn1, mmu-miR-320-3p, mmu-miR-5617-5p, Zmynd12, Fshr, Mcoln1, Armc6, mmu-miR-363-5p, Satb2, Nras, Ctsa, Nos2, Mir6394, Slc7a5, Pde4a, Grin2a, mmu-miR-143-3p,
Surf2, mmu-miR-374b-5p, Nos1, Atad3a, mmu-miR-470-3p, Ndufs1, Lmx1a, Tyms, Bdnf, Dnajb9, Prrt2, Snord110, Cops7a, Bola2, Lcn5, Mbd6, Vkorc1l1, Ffar2, Casp9
